microRNA set: Uveitis
Species: Rattus norvegicus
Database: miEAA, MNDR mature

microRNAs (4):
- rno-miR-146a-5p
- rno-miR-155-5p
- rno-miR-183-5p
- rno-miR-223-3p
